Organism: Homo sapiens
Source: Alliance of Genome Resources disease annotations
Evidence codes: IAGP association of genotype and phenotype; IEA electronic annotation

Associated genes (1):
- ATCAY (ATCAY kinesin light chain interacting caytaxin): implicated via orthology, IEA based on Atcay (Mmu) | implicated, IAGP

Disease: Cayman type cerebellar ataxia
An autosomal recessive cerebellar ataxia characterized by marked autosomal recessive inheritance, psychomotor retardation, cerebellar dysfunction including nystagmus, intention tremor, dysarthria, and wide-based ataxic gait, hypotonia and the absence of retinal abnormalities that has material basis in mutation in the ATCAY gene on chromosome 19p13.3.
Identifier: DOID:0060694
Synonyms: ATCAY; ATCAY-RELATED CONDITION; Cayman ataxia; Cayman cerebellar ataxia
Parent terms: is a autosomal recessive cerebellar ataxia
